Curated Gene Ontology annotations of one organism (part 1 of 2)
Evidence codes: EXP inferred from experiment; IC inferred by curator; IDA direct assay; IGI genetic interaction; IMP mutant phenotype; IPI physical interaction; ISS sequence or structural similarity; NAS non-traceable author statement; ND no data

3'-phosphoadenosine 5'-phosphosulfate transport (biological process, GO:0046963)
- Papst2 (Adenosine 3'-phospho 5'-phosphosulfate transporter 2): involved in, ISS

D-glucosamine catabolic process (biological process, GO:0006043)
- Gnpda1 (Glucosamine-6-phosphate deaminase): involved in, ISS

L-tryptophan catabolic process (biological process, GO:0006569)
- AGAP002721 (Tryptophan 2,3-dioxygenase): involved in, ISS

Mo-molybdopterin cofactor biosynthetic process (biological process, GO:0006777)
- mal (Molybdenum cofactor sulfurase): involved in, ISS
- Mocs2 (Molybdopterin synthase sulfur carrier subunit): involved in, ISS
- AGAP001737 (Adenylyltransferase and sulfurtransferase MOCS3): involved in, ISS

NAD+ metabolic process (biological process, GO:0019674)
- kh (Kynurenine 3-monooxygenase): involved in, ISS

Wnt signaling pathway (biological process, GO:0016055)
- por (Protein-serine O-palmitoleoyltransferase porcupine): involved in, ISS

anterior/posterior axis specification (biological process, GO:0009948)
- pk (Protein prickle): involved in, ISS

anterior/posterior pattern specification (biological process, GO:0009952)
- abd-A (Homeobox protein abdominal-A homolog): involved in, ISS

antibacterial innate immune response (biological process, GO:0140367)
- A0A1S4H5V7 (TEP1-F): involved in, IMP PMID:30690067
- SPCLIP1 (Inactive CLIP domain-containing serine protease A30): involved in, IMP PMID:24039584
- TEP1 (Thioester-containing protein 1 allele S1): involved in, IMP PMID:25012124; involved in, IMP PMID:24039584; involved in, IMP PMID:30690067
- A0A1S4H521 (TEP1-F): involved in, IMP PMID:30690067

antifungal innate immune response (biological process, GO:0061760)
- CLIPA8 (Inactive CLIP domain-containing serine protease A8): involved in, IMP PMID:23166497
- TEP1: involved in, IMP PMID:23166497

biological_process (biological process, GO:0008150)
- WDY (WD repeat-containing protein on Y chromosome): involved in, ND

cell aggregation (biological process, GO:0098743)
- A0A1S4H5V7: involved in, IMP PMID:30690067
- TEP1: involved in, IMP PMID:30690067
- A0A1S4H521: involved in, IMP PMID:30690067

chromatin remodeling (biological process, GO:0006338)
- CARM1 (Histone-arginine methyltransferase CARMER): involved in, IDA PMID:19472346

cilium assembly (biological process, GO:0060271)
- AGAP009594 (Dynein axonemal assembly factor 1 homolog): involved in, ISS

copulation (biological process, GO:0007620)
- lig (Protein lingerer): involved in, ISS

cytoplasmic translation (biological process, GO:0002181)
- RpS26 (Small ribosomal subunit protein eS26): involved in, ISS

cytoskeleton-dependent intracellular transport (biological process, GO:0030705)
- hook (Protein hook): involved in, ISS

defense response to Gram-negative bacterium (biological process, GO:0050829)
- CLIPB14 (CLIP domain-containing serine protease B14): involved in, IMP PMID:16188883
- CLIPB15 (CLIP domain-containing serine protease B15): involved in, IMP PMID:16188883

defense response to bacterium (biological process, GO:0042742)
- CLIPA28 (Inactive CLIP domain-containing serine protease A28): involved in, IMP PMID:33045027
- Def3 (Antimicrobial peptide defensin 3): involved in, IMP PMID:18353100
- CLIPA8: involved in, IMP PMID:33045027; involved in, IMP PMID:17537726
- SPCLIP1: involved in, IMP PMID:33045027
- CLIPC9 (CLIP domain-containing serine protease C9): involved in, IMP PMID:33045027

defense response to protozoan (biological process, GO:0042832)
- CLIPB14: involved in, IMP in interaction with taxon 5823 PMID:16188883
- SRPN2 (Serine protease inhibitor 2): involved in, IDA PMID:16113656
- CLIPB15: involved in, IMP in interaction with taxon 5823 PMID:16188883

defense response to symbiont (biological process, GO:0140546)
- AgaP_AGAP006348 (LRIM1/APL1C-like dimerization domain-containing protein): involved in, IDA PMID:19286136
- A0A453YY93 (Uncharacterized protein): involved in, IMP PMID:25012124
- A7URS6 (LRIM1/APL1C-like dimerization domain-containing protein): involved in, IDA PMID:19286136
- CLIPA8: involved in, IMP PMID:33045027
- SPCLIP1: involved in, IMP PMID:24039584
- CLIPC9: involved in, IMP PMID:33045027
- TEP1: involved in, IDA PMID:15006349; involved in, IMP PMID:25012124; involved in, IMP PMID:24039584
- CLIPB10 (CLIP domain-containing serine protease B10): involved in, IMP PMID:33520733

detection of chemical stimulus involved in sensory perception of smell (biological process, GO:0050911)
- Orco (Odorant receptor coreceptor): involved in, IGI with FB:FBgn0037324 PMID:26416146

detection of temperature stimulus involved in sensory perception (biological process, GO:0050961)
- Ir21a (Ionotropic receptor 21a): involved in, IMP PMID:32029627

digestion (biological process, GO:0007586)
- AGAP009593 (Zinc carboxypeptidase A 1): involved in, NAS PMID:9569647

endocytosis (biological process, GO:0006897)
- hook: involved in, ISS

establishment of planar polarity (biological process, GO:0001736)
- pk: involved in, ISS

establishment of tissue polarity (biological process, GO:0007164)
- pk: involved in, ISS

establishment or maintenance of epithelial cell apical/basal polarity (biological process, GO:0045197)
- Moe (Moesin/ezrin/radixin homolog 1): involved in, ISS

eye development (biological process, GO:0001654)
- exd (Homeobox protein extradenticle): involved in, ISS

eye pigment biosynthetic process (biological process, GO:0006726)
- p (BLOC-2 complex member HPS5 homolog): involved in, ISS

gap junction assembly (biological process, GO:0016264)
- shakB (Innexin shaking-B): involved in, ISS

generation of precursor metabolites and energy (biological process, GO:0006091)
- Gnpda1: involved in, ISS

glutathione metabolic process (biological process, GO:0006749)
- GstD1 (Glutathione S-transferase 1, isoform B): involved in, ISS
- GstD7 (Glutathione S-transferase D7): involved in, ISS

glyoxylate catabolic process (biological process, GO:0009436)
- HKT (3-hydroxykynurenine transaminase): involved in, IDA PMID:16262702

hematophagy (biological process, GO:0140106)
- AgaP_AGAP007907 (Agaphelin): involved in, IDA PMID:25211214
- AgaP_AGAP011026 (Apyrase): involved in, IDA PMID:39294191

host-mediated perturbation of symbiont process (biological process, GO:0051851)
- A0A1S4HDQ2 (Sporozoite-associated mosquito saliva protein 1): involved in, IDA PMID:33306099

immune response (biological process, GO:0006955)
- psidin (Phagocyte signaling-impaired protein): involved in, ISS

intraciliary transport (biological process, GO:0042073)
- AGAP002877 (Tetratricopeptide repeat protein 30 homolog): involved in, ISS

iron-sulfur cluster assembly (biological process, GO:0016226)
- AGAP009023 (Probable cytosolic Fe-S cluster assembly factor AGAP009023): involved in, ISS
- Nubp1 (Cytosolic Fe-S cluster assembly factor Nubp1 homolog): involved in, ISS

ketone body catabolic process (biological process, GO:0046952)
- AGAP006646 (Probable hydroxyacid-oxoacid transhydrogenase, mitochondrial): involved in, ISS

lactose transport (biological process, GO:0015767)
- Tret1 (Facilitated trehalose transporter Tret1): NOT involved in, IDA PMID:20035867

larval foraging behavior (biological process, GO:0035177)
- npf (Neuropeptide F): involved in, ISS

maintenance of mitotic sister chromatid cohesion (biological process, GO:0034088)
- 1281819 (MAU2 chromatid cohesion factor homolog): involved in, ISS

male sex determination (biological process, GO:0030238)
- Yob (Male determiner protein Yob): involved in, IDA PMID:27365445

male sex differentiation (biological process, GO:0046661)
- Yob: involved in, IDA PMID:27365445

maltose transport (biological process, GO:0015768)
- Tret1: NOT involved in, IDA PMID:20035867

maturation of LSU-rRNA from tricistronic rRNA transcript (SSU-rRNA, 5.8S rRNA, LSU-rRNA) (biological process, GO:0000463)
- AGAP007244 (Ribosome biogenesis protein WDR12 homolog): involved in, ISS

microtubule severing (biological process, GO:0051013)
- spas (Spastin): involved in, ISS

mitochondrial translation (biological process, GO:0032543)
- mRRF2 (Ribosome-releasing factor 2, mitochondrial): involved in, ISS

mitochondrial translational elongation (biological process, GO:0070125)
- AGAP009737 (Elongation factor G, mitochondrial): involved in, ISS

mitotic metaphase chromosome alignment (biological process, GO:0007080)
- DCTN2-p50 (Dynactin subunit 2): involved in, ISS

mitotic spindle organization (biological process, GO:0007052)
- DCTN2-p50: involved in, ISS

modulation of process of another organism (biological process, GO:0035821)
- AgaP_AGAP000150 (Salivary protein gSG6): involved in, IMP PMID:19442731

negative regulation of DNA-templated transcription (biological process, GO:0045892)
- Cry1 (Cryptochrome-1): involved in, ISS

negative regulation of defense response to bacterium (biological process, GO:1900425)
- A0A453YY93: involved in, IMP PMID:25012124

negative regulation of endopeptidase activity (biological process, GO:0010951)
- SRPN2: involved in, IMP PMID:33520733

negative regulation of melanin biosynthetic process (biological process, GO:0048022)
- A0A453YY93: involved in, IMP PMID:25012124

negative regulation of melanization defense response (biological process, GO:0035009)
- SRPN2: involved in, IDA PMID:20953892; involved in, IDA PMID:16113656
- 1276043 (C-type lectin domain-containing protein): involved in, IMP PMID:33045027

negative regulation of protein processing (biological process, GO:0010955)
- SRPN2: involved in, IMP PMID:33045027

negative regulation of proteolysis (biological process, GO:0045861)
- SRPN2: involved in, IDA PMID:20953892; involved in, IDA PMID:25525260

negative regulation of synaptic assembly at neuromuscular junction (biological process, GO:0045886)
- dbo (Kelch-like protein diablo): involved in, ISS
- Fsn (F-box/SPRY domain-containing protein 1): involved in, ISS

neuromuscular synaptic transmission (biological process, GO:0007274)
- Fsn: involved in, ISS

neuropeptide signaling pathway (biological process, GO:0007218)
- sNPF (Short neuropeptide F): involved in, ISS
- PBAN (PBAN-type neuropeptides): involved in, ISS

nuclear-transcribed mRNA catabolic process, nonsense-mediated decay (biological process, GO:0000184)
- Pym (Partner of Y14 and mago): involved in, ISS

nucleosome assembly (biological process, GO:0006334)
- 1269026 (Histone H4): involved in, ISS

olfactory behavior (biological process, GO:0042048)
- OR2 (Odorant receptor Or2): involved in, IDA PMID:14724626
- OR1 (Odorant receptor Or1): involved in, IDA PMID:14724626

peptidyl-arginine methylation, to asymmetrical-dimethyl arginine (biological process, GO:0019919)
- CARM1: involved in, IDA PMID:19472346

peripheral nervous system development (biological process, GO:0007422)
- exd: involved in, ISS

phagocytosis, engulfment (biological process, GO:0006911)
- psidin: involved in, ISS

positive regulation of Wnt protein secretion (biological process, GO:0061357)
- 4578215 (Protein wntless): involved in, ISS (part of positive regulation of Wnt signaling pathway) PMID:16678096

positive regulation of Wnt signaling pathway (biological process, GO:0030177)
- 4578215: involved in, ISS PMID:16678096

positive regulation of heart contraction (biological process, GO:0045823)
- CRZ (Pro-corazonin): involved in, ISS

positive regulation of melanin biosynthetic process (biological process, GO:0048023)
- A0A1S4H5V7: involved in, IMP PMID:30690067
- CLIPA8: involved in, IMP PMID:23166497
- SPCLIP1: involved in, IMP PMID:24039584
- TEP1: involved in, IMP PMID:23166497; involved in, IMP PMID:25012124; involved in, IMP PMID:24039584
- A0A1S4H521: involved in, IMP PMID:30690067

positive regulation of melanization defense response (biological process, GO:0035008)
- CLIPB8 (CLIP domain-containing serine protease B8): involved in, IDA PMID:26926112
- CLIPA28: involved in, IMP PMID:33045027
- CLIPB9 (CLIP domain-containing serine protease B9): involved in, IDA PMID:20953892
- CLIPA8: involved in, IMP PMID:33045027; involved in, IMP PMID:17537726
- SPCLIP1: involved in, IMP PMID:33045027
- CLIPC9: involved in, IMP PMID:33045027
- CLIPB10: involved in, IMP PMID:33520733

positive regulation of opsonization (biological process, GO:1903028)
- TEP1: involved in, IMP PMID:11257225

positive regulation of phagocytosis, engulfment (biological process, GO:0060100)
- TEP1: involved in, IMP PMID:11257225

positive regulation of protein processing (biological process, GO:0010954)
- CLIPA28: involved in, IMP PMID:33045027
- CLIPA8: involved in, IMP PMID:33045027
- SPCLIP1: involved in, IMP PMID:33045027

primary miRNA processing (biological process, GO:0031053)
- Ars2 (Serrate RNA effector molecule homolog): involved in, ISS

protein O-linked glycosylation via glucose (biological process, GO:0180059)
- AGAP004267 (O-glucosyltransferase rumi homolog): involved in, ISS

protein lipidation (biological process, GO:0006497)
- por: involved in, ISS

protein maturation (biological process, GO:0051604)
- Ciao1 (Probable cytosolic iron-sulfur protein assembly protein Ciao1): involved in, ISS

protein palmitoleylation (biological process, GO:0045234)
- por: involved in, ISS

protein polyglutamylation (biological process, GO:0018095)
- AGAP002877: involved in, ISS

protein processing (biological process, GO:0016485)
- CLIPB9: involved in, IDA PMID:33520733
- CLIPB10: involved in, IDA PMID:33520733

protein stabilization (biological process, GO:0050821)
- AgaP_AGAP006348: involved in, IDA PMID:19286136
- A7URS6: involved in, IDA PMID:19286136

protein targeting to lysosome (biological process, GO:0006622)
- p: involved in, ISS

protein transport (biological process, GO:0015031)
- alpha-Adaptin (AP-2 complex subunit alpha): involved in, ISS

proteolysis (biological process, GO:0006508)
- APN1 (Aminopeptidase N): involved in, IDA PMID:26075520
- CLIPB8: involved in, IDA PMID:26926112
- ANCE2 (Angiotensin-converting enzyme): involved in, IDA PMID:31682720
- CLIPB9: involved in, IDA PMID:20953892; involved in, IDA PMID:25525260

regulation of DNA-templated transcription (biological process, GO:0006355)
- CARM1: involved in, IDA PMID:19472346
- abd-A: involved in, ISS

regulation of cell-matrix adhesion (biological process, GO:0001952)
- Q7PTE3 (Uncharacterized protein): involved in, ISS

regulation of circadian rhythm (biological process, GO:0042752)
- Cry1: involved in, ISS

regulation of double-strand break repair via homologous recombination (biological process, GO:0010569)
- AGAP000634 (Regulator of telomere elongation helicase 1 homolog): involved in, ISS

regulation of mRNA splicing, via spliceosome (biological process, GO:0048024)
- Yob: involved in, IDA PMID:27365445

regulation of multicellular organism growth (biological process, GO:0040014)
- sNPF: involved in, ISS

regulation of response to food (biological process, GO:0032095)
- npf: involved in, ISS
- sNPF: involved in, ISS

regulation of transcription by RNA polymerase II (biological process, GO:0006357)
- exd: involved in, ISS

regulation of translational initiation (biological process, GO:0006446)
- eIF3-S9 (Eukaryotic translation initiation factor 3 subunit B): involved in, ISS

response to carbon dioxide (biological process, GO:0010037)
- GPRgr22 (Gustatory and odorant receptor 22): involved in, IMP PMID:17167414
- GPRgr24 (Gustatory and odorant receptor 24): involved in, IMP PMID:17167414

response to light stimulus (biological process, GO:0009416)
- shakB: involved in, ISS

ribosome disassembly (biological process, GO:0032790)
- mRRF2: involved in, ISS

sensory perception of smell (biological process, GO:0007608)
- OR2: involved in, NAS PMID:14724626
- Orco: involved in, IMP PMID:15037749
- GPRgr22: involved in, IMP PMID:17167414
- OR1: involved in, IDA PMID:14724626
- GPRgr24: involved in, IMP PMID:17167414

sensory perception of taste (biological process, GO:0050909)
- Orco: involved in, IMP PMID:15037749
- GPRgr22: involved in, IMP PMID:17167414
- GPRgr24: involved in, IMP PMID:17167414

social behavior (biological process, GO:0035176)
- npf: involved in, ISS

sucrose transport (biological process, GO:0015770)
- Tret1: NOT involved in, IDA PMID:20035867

synaptic vesicle endocytosis (biological process, GO:0048488)
- alpha-Adaptin: involved in, ISS

synaptic vesicle transport (biological process, GO:0048489)
- unc-104 (Kinesin-like protein unc-104): involved in, ISS

tRNA thio-modification (biological process, GO:0034227)
- AGAP005651 (Cytoplasmic tRNA 2-thiolation protein 2): involved in, ISS
- AGAP005220 (Cytoplasmic tRNA 2-thiolation protein 1): involved in, ISS

tRNA wobble uridine modification (biological process, GO:0002098)
- AGAP005651: involved in, ISS
- AGAP005220: involved in, ISS

thermosensory behavior (biological process, GO:0040040)
- Ir21a: involved in, IMP PMID:32029627

trehalose transport (biological process, GO:0015771)
- Tret1: involved in, IDA PMID:20035867

venom-mediated plasminogen activation (biological process, GO:0044544)
- AgaP_AGAP011026: involved in, IDA PMID:39294191

vesicle transport along microtubule (biological process, GO:0047496)
- unc-104: involved in, ISS

3'-phosphoadenosine 5'-phosphosulfate transmembrane transporter activity (molecular function, GO:0046964)
- Papst2: enables, ISS

Organism: Anopheles gambiae
